Organism: Homo sapiens
Source: PTMsigDB
Category: disease-associated sites curated by PhosphoSitePlus

Proteins with sites that go up (8):
- BCR (BCR activator of RhoGEF and GTPase): Y177 up; PMID 12124177
- LASP1 (LIM and SH3 protein 1): Y171 up; PMID 24913448
- MYC (MYC proto-oncogene, bHLH transcription factor): S62 up; PMID 16855632
- NBN (nibrin): S343 up; PMID 17431132
- PDHA1 (pyruvate dehydrogenase E1 subunit alpha 1): Y301 up; PMID 25104357
- STAT5A (signal transducer and activator of transcription 5A): S780 up; PMID 20508164
- THOC5 (THO complex subunit 5): Y225 up; PMID 23032722
- YBX3 (Y-box binding protein 3): S134 up; PMID 21368869

Proteins with sites that go down (3):
- MAPK8 (mitogen-activated protein kinase 8): T183 down; PMID 26147002
- SFN (stratifin): S186 down; PMID 26147002
- TGFBR2 (transforming growth factor beta receptor 2): K556-ne down; K567-ne down

Signature: chronic myelogenous leukemia
